Organism: Homo sapiens
Source: TransmiR v3, literature

Activated microRNAs (4):
- hsa-mir-148a: WM3682, ChIP; PMID 30401431
- hsa-mir-579: LOX IMVI, ChIP, Luciferase reporter assay; PMID 38472212
- hsa-mir-204: PMID 26599548
- hsa-mir-363: PMID 19056895

microRNAs reported both ways (2):
- hsa-mir-221: PMID 19056895, 26236014
- hsa-mir-222: PMID 26236014, 19056895

Regulated microRNAs, direction not stated (16):
- hsa-let-7f-1: PMID 19056895
- hsa-mir-106a: PMID 19056895
- hsa-mir-20b: PMID 19056895
- hsa-mir-29b-1: PMID 19056895
- hsa-mir-148b: PMID 19056895
- hsa-mir-92a-2: PMID 19056895
- hsa-mir-29a: PMID 19056895
- hsa-mir-92b: PMID 19056895
- hsa-mir-146a: PMID 19056895
- hsa-let-7i: PMID 19056895
- hsa-mir-19b-2: PMID 19056895
- hsa-mir-125b-2: PMID 19056895
- hsa-let-7a-1: PMID 19056895
- hsa-mir-18b: PMID 19056895
- hsa-mir-211: PMID 21072171
- hsa-let-7d: PMID 19056895

Transcription factor: MITF (melanocyte inducing transcription factor)
